Organism: Saccharomyces cerevisiae S288C
Source: Saccharomyces Genome Database phenotype annotations

Genes whose perturbation gives this phenotype (1):
- LSM1 (Lsm1p): null, classical genetics PMID:19183481

Phenotype: chemical compound excretion: decreased rate (glycerol)
Parent terms: is a chemical compound excretion: decreased rate
